Organism: Homo sapiens
Source: miEAA, GO Annotations indirect mature

microRNAs (11):
hsa-miR-1-3p hsa-miR-181a-5p hsa-miR-186-5p hsa-miR-193b-3p hsa-miR-218-5p hsa-miR-26b-5p hsa-miR-30a-5p hsa-miR-34a-5p hsa-miR-615-3p hsa-miR-877-5p hsa-miR-92a-3p

microRNA set: omega peptidase activity (GO:0008242)
